Organism: Homo sapiens
Source: Harmonizome dataset Reactome Pathways 2024
Set type: pathway
Association: protein-pathway associations from curated pathways
Measurement: association by literature curation

Genes (91):
- HSP90B1 (heat shock protein 90 beta family member 1)
- ZBTB17 (zinc finger and BTB domain containing 17)
- EIF2S2 (eukaryotic translation initiation factor 2 subunit beta)
- EXTL3 (exostosin like glycosyltransferase 3)
- EXOSC6 (exosome component 6)
- ACADVL (acyl-CoA dehydrogenase very long chain)
- EXOSC7 (exosome component 7)
- SERP1 (stress associated endoplasmic reticulum protein 1)
- CTDSP2 (CTD small phosphatase 2)
- DNAJB11 (DnaJ heat shock protein family (Hsp40) member B11)
- NFYB (nuclear transcription factor Y subunit beta)
- SYVN1 (synoviolin 1)
- TSPYL2 (TSPY like 2)
- CREB3L2 (cAMP responsive element binding protein 3 like 2)
- KHSRP (KH-type splicing regulatory protein)
- GFPT1 (glutamine--fructose-6-phosphate transaminase 1)
- EXOSC5 (exosome component 5)
- CCL2 (C-C motif chemokine ligand 2)
- DNAJB9 (DnaJ heat shock protein family (Hsp40) member B9)
- ASNS (asparagine synthetase (glutamine-hydrolyzing))
- NFYC (nuclear transcription factor Y subunit gamma)
- CEBPG (CCAAT enhancer binding protein gamma)
- DDX11 (DEAD/H-box helicase 11)
- DNAJC3 (DnaJ heat shock protein family (Hsp40) member C3)
- HYOU1 (hypoxia up-regulated 1)
- SRPRA (SRP receptor subunit alpha)
- HDGF (heparin binding growth factor)
- EXOSC8 (exosome component 8)
- EXOSC3 (exosome component 3)
- CREB3 (cAMP responsive element binding protein 3)
- LMNA (lamin A/C)
- KLHDC3 (kelch domain containing 3)
- TATDN2 (TatD DNase domain containing 2)
- WFS1 (wolframin ER transmembrane glycoprotein)
- TPP1 (tripeptidyl peptidase 1)
- PARN (poly(A)-specific ribonuclease)
- DCSTAMP (dendrocyte expressed seven transmembrane protein)
- EXOSC4 (exosome component 4)
- EIF2AK3 (eukaryotic translation initiation factor 2 alpha kinase 3)
- SULT1A3 (sulfotransferase family 1A member 3)
- CXCL8 (C-X-C motif chemokine ligand 8)
- EXOSC2 (exosome component 2)
- SEC31A (SEC31 homolog A, COPII component)
- PREB (prolactin regulatory element binding)
- DDIT3 (DNA damage inducible transcript 3)
- HERPUD1 (homocysteine inducible ER protein with ubiquitin like domain 1)
- IGFBP1 (insulin like growth factor binding protein 1)
- EXOSC9 (exosome component 9)
- ATF4 (activating transcription factor 4)
- EIF2S1 (eukaryotic translation initiation factor 2 subunit alpha)
- SSR1 (signal sequence receptor subunit 1)
- EXTL1 (exostosin like glycosyltransferase 1)
- XBP1 (X-box binding protein 1)
- EIF2S3 (eukaryotic translation initiation factor 2 subunit gamma)
- WIPI1 (WD repeat domain, phosphoinositide interacting 1)
- ADD1 (adducin 1)
- ATF6 (activating transcription factor 6)
- EDEM1 (ER degradation enhancing alpha-mannosidase like protein 1)
- PPP2R5B (protein phosphatase 2 regulatory subunit B'beta)
- CREB3L3 (cAMP responsive element binding protein 3 like 3)
- ARFGAP1 (ARF GTPase activating protein 1)
- GSK3A (glycogen synthase kinase 3 alpha)
- PDIA5 (protein disulfide isomerase family A member 5)
- ATF3 (activating transcription factor 3)
- CUL7 (cullin 7)
- GOSR2 (golgi SNAP receptor complex member 2)
- KDELR3 (KDEL endoplasmic reticulum protein retention receptor 3)
- ATF6B (activating transcription factor 6 beta)
- YIF1A (Yip1 interacting factor homolog A, membrane trafficking protein)
- CXXC1 (CXXC finger protein 1)
- ERN1 (endoplasmic reticulum to nucleus signaling 1)
- CREBRF (CREB3 regulatory factor)
- SRPRB (SRP receptor subunit beta)
- PDIA6 (protein disulfide isomerase family A member 6)
- HSPA5 (heat shock protein family A (Hsp70) member 5)
- MYDGF (myeloid derived growth factor)
- SHC1 (SHC adaptor protein 1)
- TLN1 (talin 1)
- MBTPS1 (membrane bound transcription factor peptidase, site 1)
- NFYA (nuclear transcription factor Y subunit alpha)
- CREB3L1 (cAMP responsive element binding protein 3 like 1)
- DCP2 (decapping mRNA 2)
- CEBPB (CCAAT enhancer binding protein beta)
- EXOSC1 (exosome component 1)
- CREB3L4 (cAMP responsive element binding protein 3 like 4)
- DIS3 (DIS3 exosome endoribonuclease and 3'-5' exoribonuclease)
- CALR (calreticulin)
- MBTPS2 (membrane bound transcription factor peptidase, site 2)
- DCTN1 (dynactin subunit 1)
- PLA2G4B (phospholipase A2 group IVB)
- EXTL2 (exostosin like glycosyltransferase 2)

Gene set: Unfolded Protein Response (UPR)
Link: https://reactome.org/PathwayBrowser/#/R-HSA-381119
